Organism: Arabidopsis thaliana
Source: miEAA, GO Annotations indirect mature

microRNAs (3):
ath-miR157a-5p ath-miR156a-5p ath-miR156f-5p

microRNA set: regulation of vegetative phase change (GO:0010321)
